Set: Attention Deficit Disorder with Hyperactivity
Species: Homo sapiens
Database: Harmonizome dataset dbGAP Gene-Trait Associations
Set type: trait
Association: gene-trait associations curated from genetic association studies
Measurement: genetic association by data aggregation from genome-wide association and other genetic association studies

Genes (99):
MOBP, GPC6, AK8, ITGAE, ASTN2, ITGA11, CFAP221, CSMD2, MIR99AHG, EMP2, ATP2C2, PIWIL4, MAN2A2, FERMT3, CEP112, GRM5, NUCB1, TLL2, DNM1, KIF6, BMPR1B, MAP1B, SLCO3A1, NCKAP5, ZNF423,
NAV2, CFAP43, MMP24, UGT1A10, NUDT22, GRIK1, AGBL3, UNC5B, UGT1A8, UGT1A9, PLCB3, LRRC7, MEIS2, STIP1, IL16, TRPT1, PTPN14, DMRT2, CREB5, SUPT3H, NT5DC3, KCNIP4, PPM1F, FOXP1, CDH13,
SULF2, ZNF805, BCL11A, ADAMTS2, ZNF544, FHIT, CRYGC, SEMA3A, NOS1, ELOVL6, REEP5, MYT1L, NAPRT, MBOAT1, RBFOX1, ITPR2, TLL1, DCLK1, SPOCK3, SH3BGRL2, TRIOBP, ADCYAP1R1, ZNF385B, PUM2, STX8,
CNTN5, XKR4, KCTD1, NUAK1, HNF1B, TP53BP1, GNB1L, ADAMTS1, CPLX4, ARMH4, SLC67A2, DDX27, CPA1, MAP1A, KSR2, CPA5, ZFAT, SEL1L3, MAP3K5, ADAMTS16, ZMIZ1, URB2, KIRREL3, SLC35H1
